Transcription factor: ZNF705B (zinc finger protein 705B)
Species: Homo sapiens
Database: ChEA3 tissue library, other lower GI
Content: genes co-expressed with the factor in samples of this tissue

Co-expressed genes (300):
ELOCP32, DEFB121, RP11-56P9.8, SLC9B1P1, EEF1A1P40, OR51A6P, HMGB3P30, RP11-510I21.1, KCNK18, RP11-45J1.1, RP11-579O24.1, FABP5P4, KLF3P2, RP11-767C4.1, AP003385.2, HNRNPDP1, RPEP6, VN1R40P, RP11-151M7.1, RP11-219H23.1, RP11-375N15.1, RP11-444C12.1, SUMO2P13, RP11-91I11.1, OR4F15,
E2F6P4, OR6C65, RP11-126F18.2, RP11-1E11.1, RP11-131K17.1, CTD-2014N11.2, ST13P21, KRTAP29-1, RP3-347M6.2, HMGN2P31, NPM1P17, RP3-522P13.2, RP13-157F18.2, RP11-5G18.2, RP11-14I2.2, CUL1P1, XXBAC-BPGBPG34I8.2, AC079809.2, TRAJ61, MTCO1P5, RP11-454K7.2, ATP5PDP3, RP11-684B2.5, WI2-2118C23.2, FAM90A9,
LYPLA1P3, DDX11L8, IL17F, RPL9P15, MTND4LP22, MTND6P6, RP5-1025A1.2, CNN3P1, NCOR1P2, FAM231B, PDCD5P2, RP11-427E4.1, LYPLA2P1, RP5-1068H6.1, KB-1582A10.2, CFAP53P1, SPZ1, OR4A47, RBMX2P4, SLC25A5P6, LPCAT2BP, SEPHS1P6, HNRNPCL2, H2BC1, RPL31P28,
PRELID1P2, CYCSP8, FAM90A18, FAM90A19, IGLV10-67, RBMY1HP, RP11-702F3.2, CTD-2516K3.3, HMGN1P4, HNRNPA1P44, PANX3, TUBB8P5, ATP5MGP3, DEFA9P, RP4-560B9.4, VN1R90P, RP1-215K18.4, WIZP1, RP13-444K19.1, RP11-575N15.1, TCEA1P1, RP11-160C18.4, RP11-314A15.2, RP11-367E12.4, CKBP1,
PMM2P1, AC104843.4, FAM166AP2, OR51T1, RP11-137F15.1, RP11-179G8.1, ZNF736P8Y, RP11-419M24.4, UQCRHP2, SNRPGP3, CTD-2244C20.1, RP13-539F13.2, RP11-114H7.2, TSEN15P3, RP11-158C21.3, RSL24D1P3, LCE2C, SPINK14, MREGP1, RP11-369K17.2, RP11-107C10.1, PNPT1P2, CICP11, RP11-98P2.1, RP11-10A14.8,
RP4-801G22.3, RP11-815I9.3, RP11-643N23.2, RP11-336N8.3, RP11-760D2.10, AC092013.1, CTD-3105H18.5, CTD-2195M18.2, RP11-402P6.2, DUX4L52, OR11J5P, RPL22P5, CTD-2350C19.5, OR52L2P, CTC-457E21.5, DBIP1, RP1-232L24.1, TRIM60P13, OR6W1P, RP11-790J24.2, CTD-2324A24.2, AC023274.6, RP11-294C11.8, OR10AH1P, RP11-843B15.3,
AC009237.5, HSPE1P16, AC104306.4, AC010740.1, PPIAP15, EXOC7P1, OR52R1, OR4A13P, SNX18P7, RP11-290L1.6, C1orf185, RP1-241P17.4, RPSAP10, RBPMS2P1, RP11-133L14.2, AC123900.2, GU182352.4, MYCLP2, KRT18P45, LINC03043, RP11-810F22.1, MTND4LP16, CTB-162E12.1, RP11-378I6.3, RP11-510M2.7,
ASS1P7, VN1R88P, RP11-156F23.2, IGKV2D-14, RP11-655B23.1, VDAC1P5, POM121L13P, AC024361.1, RP11-213L8.1, AC004022.8, PABPC1P5, DPPA5P1, RP11-335L23.2, ARL2BPP3, RP11-479G22.7, RP11-640M9.4, RP11-285A15.1, SLC25A5P9, DYNLL1P1, NCOR1P3, SPRR2B, OR5T2, OR6C71P, PRR21, RP1-92C4.1,
OR9G1, SETP22, ADAM20P3, RP1-142F18.2, OR10D3, RP11-702L6.1, RP11-275O18.1, HOMER2P2, OR4G1P, MRPS21P1, TMEM248P1, KRTAP26-1, SOHLH1, AC245015.1, RP11-497J7.4, EI24P1, OR2H2, FAM166AP5, RP11-170L3.6, OR2W4P, SUMO2P5, NIFKP2, NIPA2P5, PTP4A1P4, IL31,
IL9RP4, SEPHS1P7, RP3-352A20.1, RP11-10I6.2, AC092570.4, RP11-552E4.5, CTB-118P15.3, RP11-632K21.6, RP11-242C24.3, RP11-701P16.3, RP11-356O22.4, GU182343.1, OR51A2, BUD31P1, OR4K7P, TRMT112P7, CTC-507E12.1, RP11-403N16.5, RP11-399D15.1, RP5-905H7.7, FAM8A2P, RP11-69M1.1, IFNA16, MRPS16P1, RP11-458I4.2,
OR51A9P, NUP210P1, OR4C2P, OR52J1P, OR9G9, PPIAP27, RP11-646E18.3, TRAJ41, RP11-19H6.1, RP11-19N8.6, RP11-688D15.2, RP13-24G8.2, RP4-673D20.5, NKX2-8, RP11-316M21.9, HMGB3P8, FAM166AP10, RP11-101E5.2, RP11-446P9.1, TMEM97P2, GTF2IP3, OR4A6P, MTND3P1, CASP3P1, CDY7P,
CLUHP2, IGKV2D-38, LL22NC03-84E4.8, OR5AR1, OR5W1P, RBMY1KP, RP11-268I9.4, RP11-768G3.1, RP3-377O6.2, OR5AP1P, TBL1YP1, RP11-120I21.3, SLC25A38P1, RP5-998N21.3, MAGEA9, POLR2LP1, C7orf33, RPL17P35, RPL23AP27, RP11-548K12.8, RPL30P15, GMCL1P2, OR4F16, OR4F29, RP11-252C24.2
